ZNF687 (zinc finger protein 687)
Homo sapiens, ChEA3 tissue library, urinary

Content: genes co-expressed with the factor in samples of this tissue

Co-expressed genes (300):
MNX1 ZNF282 PRRC2A CHERP ZC3H4 PROB1 RP11-578F21.10 SMIM45 MBD3 MAPK8IP2 SCAF1 TCAF1P1 MAP1S ISL2 KIF26A HCFC1 BSN ZNF646 KMT2B RP11-528A10.1 FSCN1P1 GTPBP3 FKRP XRCC3 ELK2AP
SBF1 CBX6 LRRC47 AC003002.4 ZNF142 WIZ RPSAP4 RPSAP46 RP11-125H8.1 RCC2P7 TUBB8P4 GAPDHP2 E2F1 NLE1 RPS2P48 EEF1GP5 HERC2P10 RAVER1 ETF1P1 ACTMAP RP11-12D5.5 RPS26P28 TMEM201 RPSAP2 FNDC8
SOCS7 RP11-254A17.1 RP11-2C24.5 URB2 RP11-335F8.2 FOXO3B TUBBP1 TMEM105 RP11-454K7.2 INSM1 CTD-2571E19.3 RP11-424C20.2 ENTREP3 E2F2 EDC3 LHFPL4 RP11-778D9.4 CICP9 H2AC3P TBL3 RPS2P6 AC103564.6 RP3-347M6.2 AC003006.7 NOC2LP2
FASTK GDF1 TBPL2 PBX2P1 PRR12 PAK4 ABHD17AP5 RP11-627K11.1 ARHGDIA SUV39H1 LRFN3 SETD1A HASPIN RP11-108F13.2 PHB1P3 MAP3K10 ESPL1 RP11-289I10.2 RPL27AP5 TUBB8P8 LMTK2 LRP3 CCDC166 BAK1P2 HMGB2P1
DNAAF5 MIEF1 XRCC6P5 CTD-2375G15.1 ZIC2 GATAD2A FOXK1 RP11-545M17.3 TUBBP10 MLNR FMR1 PHB1P11 GGN ATP1A3 MED26 P2RY11 RP11-621H8.2 FEM1AP2 RP11-206P5.2 AJM1 BCORL1 ZNF703 UPF3AP1 SOWAHD TIGD5
TRIM11 NPM1P14 FOXB1 ZNF574 PRELID3BP6 NOC2L YAP1P1 RP3-425P12.4 DHX30 RSPH6A EEF1A1P8 HMX1 SLC2A3P1 KCNC1 ZNF787 POU5F1P2 KCTD15 CAPN15 CICP26 GNG13 RP11-90H3.1 YTHDF2P1 RP11-863N1.4 FKBP4P7 CYCSP12
MYCLP2 PKN1 METTL8P1 DMBX1 CICP13 CTD-3148I10.9 RP11-439L8.2 RPL4P5 ZNF646P1 RP3-337H4.6 DENND4B CICP17 DPF1 ELMO2P1 NF1P5 BARHL1 YY1 ADNP2 RP11-476M19.1 RP1-232L24.4 EPHA8 FKBP4P6 ZNF536 AC012354.8 RP11-435F17.1
AP002414.1 TP53TG5 NOXO1 DHX37 TLX3 GBX2 TWNK ABCD1P3 RP11-548K12.10 FCGR2A PFAS NTN3 DUX4L21 ASPNAT RPL3P11 HIC2 GJC2 CTB-33G10.1 PAICSP6 RP13-582O9.6 FOXR1 LRFN1 RPL5P1 CERS1 TONSL
RP11-60C6.3 ZBED4 DHX34 SLC25A1P3 ADAT3 JPH1 CPLANE2 EEF1A1P2 CTD-3233P19.7 ACTBP8 POLRMTP1 DOT1L MRPS16P2 SETD1B AP001331.1 JPH3 BCLAF1P2 MAPK6P4 SLX9P3 CTB-70D19.1 FRAT1 FEM1AP4 GALR2 FBXL19 CSNK1G2P1
ZNF598 BCOR RP11-134K1.2 HRK NKX2-4 GRPEL2P3 ABHD17AP3 AARS2 RP11-566K19.8 AK4P5 INTS5 PKD1P6 PI4KB AC037459.4 CDC20P1 PPRC1 CDT1 FHP1 PIP5KL1 GCN1 DAXX PIN1P1 INCENP BTF3P4 APC2
OR7E33P AC093698.1 PPP1R26P1 CCDC85C RP11-1094M14.8 KRT18P17 NACC1 TLE3 EIF4A1P7 NXT1P1 RPL7P54 NUS1P3 NBPF17P HMX3 IMPDH1P4 TAF5L GMEB2 KMT2D GEMIN4 RP11-395C17.1 ZFP64 CSK RASL10B RP1-152L7.8 PELP1
BRSK2 FZD9 PGAM1P12 CNN2P12 PPP6R2P1 SCRIB TNRC18P3 RP11-14K2.1 NPTX1 KDM5C POLD1 SAMD1 SKI CHCHD2P11 DMRTA2 CASKIN1 FAM90A14 LMNB2 CELSR3 PKNOX2 PLAGL2 RP11-149F8.3 PHB1P18 ATP13A2 MAP2K1P1
